Gene set: Ascl2
Species: Mus musculus (genes given as human orthologs)
Database: Harmonizome dataset JASPAR Predicted Mouse Transcription Factor Targets 2025
Description: achaete-scute family bHLH transcription factor 2. This gene is a member of the basic helix-loop-helix (BHLH) family of transcription factors. It activates transcription by binding to the E box (5'-CANNTG-3'). Dimerization with other BHLH proteins is required for efficient DNA binding. Involved in the determination of the neuronal precursors in the peripheral nervous system and the central nervous system. [provided by RefSeq, Jul 2008] (NCBI Entrez Gene Database, 430)
Link: https://ncbi.nlm.nih.gov/gene/17173
Set type: transcription factor
Association: target gene-transcription factor associations predicted using known transcription factor binding site motifs
Measurement: association by computational motif search

Genes (2500):
KRTAP4-3, KRTAP4-5, PRAMEF7, KRTAP10-11, SYCP3, ZNF34, KRTAP4-1, VN1R5, KRTAP5-2, KLK1, KRTAP5-11, SRY, ALYREF, KRTAP4-12, KRTAP13-3, CDC5L, GBP6, PRL, FBXW12, IFNA7, OR5P2, HSD3B1, SERPINA3, SSX4B, PRSS2,
MRGPRX1, H2BC13, SPOP, GAB3, LOC107987479, OR2AG2, DACH1, NAP1L3, CAPN6, CWC22, OR2T5, ATP2B3, RNASE3, IMPACT, LY6S, CD209, ZNF429, RBMY1D, APOL3, ZNF845, KRTAP29-1, SLFN12L, NRG2, CTAG1B, MSANTD5,
KRT33A, TNFRSF10D, KCNA6, IFT70B, SP7, LILRB5, SPIN2B, GLG1, RSL24D1, KRTAP16-1, RDH16, DEFA6, ORC4, SEMG2, PCDH10, EIF1AY, NNT, CYP3A5, SERPINB6, GSDMC, DYNLT1, FEM1C, ALPP, TSC22D4, POTEA,
FBXW7, MT3, OAS1, ZBTB2, NLRP4, GAL3ST3, GSTM1, KLRB1, KLRC1, CD300LF, BHMT, SERPINA1, CD74, GSDMA, DLX6, CYP2J2, HOMER2, NGFR, IL2, MAGEA10, NRG1, H4C15, KRT6C, HPSE2, KMT2C,
FAM9B, OR5AN1, WHRN, H2AC4, GZMB, RTL8C, ERVFRD-1, OR4C15, OR8G5, B3GALT4, TTC7A, IER5L, TPGS1, SPNS1, PPP3CA, VAV3, TRPC5OS, CD200R1, ING3, NUDT19, EFNA3, KDM7A, CXCL3, POU3F2, GCNT7,
CCDC85C, PPY, TBC1D8, SPATA31F1, EIF4A3, DDX56, LRBA, ARHGEF7, NAT8, CES2, BUB1B-PAK6, MLLT3, KSR2, CLCNKA, CYP4F12, VN1R4, CLASP1, H2BC4, PAGR1, FBXO33, AK9, TACR1, OR2H1, GLYCTK, HSF2,
SCO2, SERPINB9, EXOC3L1, TADA2B, CCDC85B, NALCN, LRRC14B, LEFTY1, CYP4F8, RASSF3, OMP, FBLIM1, MED14, XKR4, OR4B1, ADAMTSL2, RAMP2, PLSCR1, NDRG3, HRNR, ADCY9, DGKI, TNIP2, DPEP2, DSG1,
LOC112694756, MYCBP2, IL22, SERPINB1, MBLAC2, EPX, OR8K3, SCRIB, GSPT1, CILP, PHF21A, ARHGEF28, E2F1, RNASEH2A, CCDC9B, CLEC2D, IL17F, TSPAN10, HID1, CLDN34, UBL4B, GRB2, AK1, KRT5, FPR2,
GLS2, IRS1, SLC60A2, ENO1, MZT2B, HMGA2, CNMD, BGLAP, ALK, REG1A, BCL11B, TENM2, FAM50A, BRD1, PABPC1L2B, CTNNA2, TAAR8, TPM2, ID1, YRDC, PYCARD, DHRS7, GUSB, SPO11, ZCCHC12,
MST1R, TLL2, SLC5A11, KRT78, NPAS3, FA2H, DMTF1, LRRC10B, MBD5, REEP2, ALDH3A1, NHLRC1, DSC3, POU4F1, HAVCR1, GPR135, CDK2AP1, GNS, GREP1, OR7E24, STK39, DPP3, SETD1B, NUDT11, TESC,
SLC23A1, SCFD2, DNAJC1, LGALS12, PDHX, RCAN3, SOS1, CDPF1, DLX2, UBE2QL1, COLEC11, PCDHB5, IL1R2, CDC34, CAPNS2, AKR1B10, OXTR, DGKK, CCDC85A, SEC14L2, CYP2S1, GNG3, ELMOD1, MRPL47, PPP2R2D,
SOWAHB, USB1, BMP1, LEMD3, TCTN3, NOA1, POLR2B, ANXA9, ANKRD10, CYP4F2, KRT16, TINAGL1, CSTA, NALF1, CELSR2, SFT2D1, FBXO11, NOVA2, KRTAP3-3, SORCS2, ZNF319, MMP25, CD55, PLPP6, RALGPS1,
PCSK9, XRRA1, TCEAL6, PRICKLE1, CHD6, TENT5A, HMGCS2, ARF3, ZNF233, PDZD2, SLIT3, SEL1L3, GALP, PRRT2, ATP1A4, UBL4A, ARL4C, FIG4, NSD2, DUSP15, MTMR7, MAFB, CDR2, PPP1R3D, TAS2R10,
AMH, VWC2, ZP4, KRT8, OR4E1, LDHD, ASDURF, NPRL2, FOXP3, KRT34, ALOX12B, KCNF1, EDARADD, APBB2, KLHDC7A, LNPEP, ACSL4, PLIN4, GNPDA1, OTUD3, FRAT1, C1QL3, AADACL4, LEP, ACOT1,
GPRIN1, OVOL3, TTC13, ASAH1, LRRC55, EME2, MRPS34, KCNA5, CITED2, KRTAP1-4, SEPTIN11, TFAP4, SOCS6, GDF6, OR2A14, TXLNB, TM7SF2, GARIN3, FAM3D, STC1, JAKMIP2, SPAG6, PDE1A, MMP19, RYR2,
KRT32, PRPH2, FREM2, SDC4, LONP1, PROC, OR5V1, PELI1, NOTO, ZIC5, INHBA, TSC22D2, PDE8B, HNMT, MANSC4, ARV1, CNKSR3, ST8SIA6, KRTAP26-1, LHFPL3, JAG2, RXFP4, GATD1, ENTPD1, PARP12,
ZNF703, P2RX6, MX1, KCNK9, OR2A1, POLG2, FAU, OAF, SLC9A7, DEFB4B, OR10A3, CBLN1, ZNF532, FUT1, CALM3, AHCY, SNTB1, MLXIPL, ROCK1, NEO1, ERICH4, AK3, TRIM26, GGNBP2, PGF,
AWAT1, PACS1, HFE, KRT2, PRPS2, PTPRN2, CRELD2, KCTD8, GPR25, CCDC185, TRIM9, ADAMTS2, CBFA2T3, CRTAC1, MFAP1, ZNF780A, ATRX, GSTP1, NTNG2, KBTBD12, PPP1R2B, ACSL1, CADM2, SLC36A3, TLR9,
SLC23A3, CCDC149, CHGA, ASCL1, LMNTD1, CDK13, SYNGAP1, PIP4P1, C4A, ERC2, SGO2, KCTD12, PYCR1, SRGAP2, FAM174C, SPRTN, ASPH, SH3GLB2, IFFO2, CCL8, CNTNAP4, CHIA, MATN1, NR4A3, PCIF1,
SIRT7, MMRN2, PCDH8, TMEM255A, KHDC1L, OR5B3, SLC38A1, ALPK3, OR7A17, SERPINA9, SH2B3, SOHLH1, KCNJ6, ZNF483, SPNS2, OR3A1, POU3F1, CARHSP1, PPP1R12B, CATSPER4, POF1B, KIAA2012, ANKRD46, SLC10A4, CH25H,
CNOT2, DDHD1, SLC2A13, PNMA8B, RUFY1, NUMBL, PDZRN3, OR2AK2, S100A9, LIN28A, IPO4, LTBP3, MKRN3, FMN1, GPR6, PEX5, SELENBP1, ACER1, RBM20, LOC102724652, MINDY2, BTBD17, NEFH, PNCK, ACOT12,
LRRC8C, RASD1, ANKRD37, SLC22A17, YWHAZ, PRR15L, GPRIN3, IDI2, CMTM1, CDKN2C, G0S2, ASS1, CADPS2, MRGPRE, KISS1, SLITRK6, OR5H15, CDT1, SLCO1A2, RIPOR3, SIGLEC9, CLDN23, TRAM1, SMOC1, BCLAF3,
DDIT4, LRRC7, RALYL, SOWAHD, PLD6, TNNT2, IFNL2, RXRG, MAPRE2, ZMYND10, TNFRSF11B, GDF11, OR8B12, SIAH2, SNCG, RUMY4, SCUBE2, FZD9, SYNM, P3H4, CALM2, KRT76, NAA30, DBNDD1, ZBTB18,
H2AJ, LRRC25, NRK, CA5A, MED17, NFXL1, CAAP1, IL36RN, OSBPL10, CHRD, SLC16A7, CCER2, SPOCK2, TEX13B, ASTL, SPCS3, FGF22, NUP153, TEX46, KY, LZTS1, TMTC4, SEPSECS, RNF166, CLIP1,
PHF24, ELF4, MAPK1IP1L, GLUL, LRIF1, RNF139, NUDT15, SRD5A2, DIPK2B, BDKRB2, OR4A16, KPNA2, SYNRG, ZNF580, SPC24, OR4C45, CADM4, TPD52L2, NPR1, SCARF2, DLL3, IMPDH1, SLC24A4, CYFIP2, HNRNPU,
CBR1, MYCN, CXXC1, DHX58, SLC35D3, TSPAN14, ODAPH, SPSB4, SUSD5, PRADC1, CAPN3, TRARG1, GPR88, SMIM29, STXBP6, MAGI3, SERTAD4, ITGB8, GHDC, GALNT18, CSRP1, EVA1C, NKPD1, DLEU7, NCOA1,
FGF12, PDE4DIP, TAPBPL, SNRPD2, FBXL17, TMEM245, ANKRD17, DNPEP, STRBP, BTC, SLC39A14, RBM6, CS, MRC1, IHH, SLC25A37, SLC19A1, SMIM40, CYP1B1, PNMA6F, NCAPG, PSAPL1, SNPH, GSAP, CARD10,
NEXMIF, SLC6A20, DUSP28, NFKBIA, DNAAF2, TARP, TMEM38B, NHSL3, GALNTL6, RALGAPA1, KLHL32, FNDC11, FUCA1, FBXO16, SFRP5, CLCN1, FGF18, COL12A1, MMP28, WNK1, DOCK4, IGFBP7, TRIO, GDF5, CNIH3,
METAP1D, SRMS, ANKH, DSCAM, EIF2AK2, LRIG2, HAUS5, FZD1, ABHD16B, MRPS24, PFN2, CDK8, NPC1, LRIG1, MARCHF9, CHST2, TDRD6, ERMP1, EXOC8, TRUB2, ARHGAP44, LRP2, EPHX3, ITGA1, LRTM2,
GPHRA, PLXNA4, HS2ST1, SELENOF, RNF182, OSBPL7, MARCHF4, IQGAP2, RFNG, GPS1, STYX, AQP6, ARFGAP2, RANBP9, SLC35B4, POLR2I, S100G, ST20-MTHFS, ADAMTS1, KDM2A, LRP5, RRAD, CATSPERQ, NDUFA13, YJEFN3,
FAM217B, FAM177A1, RFTN1, H2AC1, PRDX5, KAZN, OTOF, TSPAN5, ADAMTS18, DGKH, RIPK2, MRC2, CERS6, SNX18, PRPSAP1, CABP4, PEDS1, SNX11, RCAN1, AKAP13, SPAG11A, SLC22A2, EIF4EBP1, COPS6, POLD4,
SLC22A5, SPG11, AKAP10, PPP1R3F, ATP1B1, RNF222, EIF4G2, SAMD7, NXN, ABCA2, TRPV1, ISL1, PIDD1, ARL6IP5, MACROD1, UNC93A, ATP8B1, ERLIN2, MTFR1, SH3BGRL, CPNE9, CCDC170, TEKT5, IL6ST-DT, S100A2,
TMEM278, ATF3, EPB42, CTHRC1, SOX12, FN3K, SPATA3, FUNDC2, CDCA8, ALDH3B2, ABCB10, DIPK2A, KIAA0319L, NCDN, FRMPD1, AGAP3, ABHD6, RBM24, ZBTB12, SAXO1, FOXR2, ASB5, KL, DOCK11, THSD7B,
PDK3, C2CD4C, RAPGEF3, NCAPH2, LMF2, NANOS2, PRSS48, FKBP3, MT4, PTPMT1, MYADML2, ASB9, PIP4K2A, USP48, SH2D4B, TBCC, PSPN, KCNK16, SEMA4F, TBC1D30, CD248, TSPAN32, NMD3, KLHL40, USP43,
CCL21, MICU2, CELSR1, ASCC2, C1D, RPP21, TMEM175, GAK, TMIE, NSG2, REPS2, ESAM, STON2, COQ10A, CYP21A2, CHODL, PLCXD1, TMED3, NDUFAF3, MROH6, ABCC9, LONRF2, INSYN2B, SLC17A6, SDK2,
ARMCX5-GPRASP2, ABCB6, RRM2, PTPRT, ZNF354B, LMLN, NEDD1, APIP, ZNF521, SPACA4, SBF2, PRCD, BIN2, ADH6, SLC22A13, SEC13, FLT1, SNED1, RSAD2, TMEM176B, BCL2A1, FBP1, VCPKMT, TOR1AIP1, PLBD1,
UPK1A, APBA1, FAM120C, SH2D1B, RRAGD, COL6A5, SFT2D3, PARD3B, FBXL2, ZMAT3, DUS2, GPR139, TTLL3, FFAR2, PTCRA, HOOK2, TMEM121B, PCDH12, RNF14, SYT4, SLAIN1, ARMC8, FBLN1, MTARC2, ORMDL3,
STRA6, MAZ, CUEDC1, LRRFIP1, FYB2, IL25, OPN1MW3, RPUSD4, SIRAL1, TPBGL, ITIH3, PCDHB2, PVALB, KRT80, DLG5, HGH1, TPMT, CDCA3, TRAPPC10, ALG8, MVB12B, TCN2, IGSF10, ORAI2, LRRC75A,
MAP4K2, ARMC1, RSPO3, MNX1, SYN1, CORT, DEGS2, GOT2, ACTA2, ADAM32, RGSL1, ASTN2, MYB, ENTREP3, AIG1, TP53RK, LCMT2, DEPP1, TCF20, IFIT3, ATP1B2, TRIM61, SVIP, CHRM3, RAET1G,
LCN12, LGI2, KRT35, TMEM80, DEAF1, FN1, DPCD, HSD3B7, PRLHR, MROH5, MOGAT2, RHBDL1, STAB2, TMBIM4, SUSD1, OLFML2A, GUCA2A, RGPD1, FBXW10, KLK6, PTPN7, IDH2, IRS4, KLF14, GPR107,
GATC, TRIAP1, THSD7A, TRIM60, SIRPB1, NYAP2, ITGB5, LTBP4, PRR23B, DPH7, SYCE1, ANKRD2, NUTF2, PKHD1L1, ZSCAN25, PDF, PPWD1, SLC9A3, C1QTNF3, DIO3, KRT73, TGFB1, HGFAC, PPM1H, SASH3,
MRPL49, HRC, UNC13C, FNDC10, USP9X, FSHB, NPPC, ETAA1, IGLON5, CES1, CST3, ACD, CSNK1D, SRP68, EFCAB8, PIK3R1, SH2D3C, GPR37, LGALSL, HIRA, MRPL40, EIF4EBP2, IQSEC1, METRN, SIX2,
RRP7A, RAET1E, PKN2, TRIM69, DTX1, KLHL33, CCDC80, ZNF341, CNNM3, SHISA5, ALKAL2, KCNH5, AOC1, MUSK, SIDT2, HTR3A, MAP6, VASH2, PLP2, TRMU, PRDM8, CTCFL, SLC18A3, TGOLN2, SLC13A4,
DMRTB1, PTTG1IP, GIPC2, CRH, KIF1A, PRKCSH, ESR2, RFC3, PLA2G2C, NUFIP2, ANXA6, CLEC4C, FAM110A, TMEM164, FIBIN, TXNDC16, LYPLA2, ZNF775, FOXRED2, FOXI1, CMTM7, FAIM, GPBAR1, SGK3, WDR20,
IRF2BP1, SYNC, FUT4, GGA2, KCNIP2, MS4A1, RNF10, BPIFA3, ATG4A, NCOA3, DUSP12, TTR, MAGEB2, CEP290, STX11, BCORL1, PIK3CB, IGFBP3, TRIB3, IGFBP1, TM9SF3, NASP, ACTR2, MAP3K9, NALF2,
GALNT15, RNF112, CHRNA6, GNA14, NFKBIE, CD70, GPR52, ADGRF3, B4GALNT3, CEP152, PKN1, OR2W3, NMU, RPS6KB1, TUBD1, MISP3, TMTC1, FAM184B, KDM1A, SMIM46, SENP2, ANKK1, UBQLNL, HNRNPL, NLRP14,
GRIP2, DNAH3, TSTD1, RET, ANKRD33, FRRS1L, PATE1, TMEM65, ARHGEF6, IL13, MAN1C1, H2AC20, WBP1, FAM89B, HTR6, CTU2, ADAMTS19, IRX5, FANCD2OS, MAPT, MACROH2A1, LPIN1, MMEL1, PPM1E, PRKCH,
EYA2, SAMD12, HSP90AA1, NEUROG3, MYBPC3, SMARCB1, ATXN7L1, ZNF277, CRB2, OR4C12, MPZ, MCRIP2, ERH, DTX4, NAP1L1, LIN7B, PPFIA2, ADAM20, STARD8, MIA3, SIX4, NANOS3, PPT1, ZFP91, AZIN1,
PGC, NPY5R, PCMTD1, CEL, FAM78B, CLIC3, RMND5A, RRN3, CXADR, PDPK1, TINF2, ANG, CBY3, OR7G1, TRIM52, NETO1, DNAJB5, TBCB, DNAAF3, TMEM182, FYCO1, OR14A2, KLHL41, ACP4, FAM222A,
TXNDC5, ETV5, WNT2B, GPR155, RBM46, PTGDR, KDM6A, PTK7, UGT1A7, ADH7, SCN7A, GJD3, INSM1, ZNF23, PXMP2, SLC71A1, KBTBD11, SARM1, CDIN1, AAK1, IL15, RNF183, TDRD5, MNDA, ZNF276,
VPS9D1, KRT1, DRD2, LONRF1, CAMK1G, ATXN1, GSTT2, ESYT3, HTR7, TRMT13, BEX2, INPP4B, SNRPF, ZNF623, LRAT, ATL2, CDC16, MAN2B2, PHOSPHO2, MOCOS, GSG1L, SSR2, VPS36, CCDC177, MRGBP,
TRHR, GPD1L, RNF228, BRIP1, AQP11, MKX, FASN, TRPV6, MROH1, ARHGAP12, DNAH9, NKAIN2, TWSG1, RTN1, RHEBL1, PYGM, KBTBD13, RNF26, DYRK1A, COMTD1, PCMTD2, PCDHA4, TAS2R14, PNMA3, TOMM40L,
PRKD2, LIPT2, MSTO1, ANXA8L1, TMEM215, SLCO6A1, MAN2A1, KRT10, ARHGAP40, SLTM, HAMP, SYTL1, ANGPTL2, NCCRP1, MIXL1, AVPR1B, DISC1, SEC16B, GUCY1A2, KCNN1, NXF2, NLE1, FOXD2, HOXA11, HDAC9,
NOG, CDC23, MYH9, PNLIPRP1, NPS, NDUFAF8, ACSS1, KHDRBS1, NPSR1, GPR12, GSTM3, PARP8, PROK2, KRT24, DPT, NDUFB10, SH2B2, GALNS, TRAPPC2L, RAB9B, SURF6, TBL3, CATSPER1, CNTN6, NAP1L2,
CHEK1, VPS16, CTXN3, CIRBP, DISP2, CD27, ARHGEF37, PRRG1, PIPOX, MFNG, XKR7, PLAT, KPNB1, VSTM5, GJC2, TMEM214, FGF17, OBSL1, ADORA2B, OLFML1, EPOR, MERTK, VWA5A, AAR2, SEPTIN6,
ITGB3, PKNOX2, OR52R1, HDGFL1, TPPP3, PPP3R2, PLPP7, ADRM1, AIDA, L3MBTL4, OVCA2, DNER, EHF, NAPB, JOSD2, SCRN1, PPP1R17, GPR20, MOSPD1, FBXO6, PLLP, ACAD10, CYB561D2, PGAM2, NT5C2,
EFCAB12, TMEM233, SCAPER, GNAT3, CCDC142, SNCA, PCNX4, MCUB, PTP4A1, STMN4, BIRC5, STUB1, KCNK6, SIPA1L3, OR4D10, PDIA2, CYTH4, MYH1, PPP1R2C, ZNF219, OR5M3, NDUFB6, SLC16A5, SH3GLB1, ZNF724,
CAVIN3, PCYOX1, RRBP1, PHAF1, MUC6, SOX15, YIPF2, MAP3K1, C1GALT1, SLC11A2, CDH12, FAM81B, ABHD12B, GPR108, LRRCC1, COPZ1, KRT9, PPFIA4, RSPH6A, RAC2, NAP1L5, HDAC11, TMC8, F8, CRYBB3,
CNBD2, ARHGAP6, CNFN, AJM1, ALDH1L1, CALHM4, ATP2A2, ADO, CALHM1, ALS2CL, SARDH, FAM167A, MXD1, ZNF804B, SLC44A4, DCAF5, TPSB2, CEP85L, LHCGR, KCNMB1, CPZ, RELN, MASP2, TMEM101, CALY,
IL20, DNASE1L3, AUP1, ABCB1, ABHD1, IQCB1, ACADSB, DPH2, SOWAHA, DZIP1, SRD5A3, CGNL1, ENG, PRR15, RASSF10, TLR8, TMEM135, LRRC9, GUCY1A1, AFF2, MPRIP, CDH15, PLP1, RPLP1, GAMT,
SPRR4, PRSS23, ZCCHC24, BNIPL, SMAD3, SGCD, SPINT2, NBR1, TMEM200C, CIDEA, RAD51AP1, FERRY3, PHIP, RNF185, KDM8, ZNHIT3, POMK, EXOC1L, FES, TMC6, SMAP2, CCR7, DOCK10, MYBPHL, SDF2L1,
ARMCX1, PRG2, RNF225, ZNF511, LRRC8B, OR1A2, USP5, LRRC74B, URM1, ANGPT2, SERPINB8, PARVA, TIMP2, GABRP, TMPPE, GLB1, KDM1B, STAT2, SLC51A, MINDY4, IGFBP5, MARCHF2, NOTCH3, LAMA5, EVC2,
BMP6, UST, CD180, SMOX, CD9, MEGF9, FRA10AC1, UGT1A3, PHGDH, TAS1R1, COL6A3, GGT5, CCNI, GSTA5, CDK5R2, RFESD, POLGARF, TUBB, SH3TC1, ZYG11B, POU3F4, CMTM8, KANK2, SSX2IP, TMPRSS4,
STK38, CLEC14A, ACTR3B, GPR26, LTB4R2, POLL, MS4A6A, ACSF3, RYR3, ARTN, DIRAS1, DOK3, SNX13, ACADVL, PANK1, PLVAP, NOL9, QPCTL, ADAMTS4, LTK, GNA11, MORC1, KCTD6, CRTC1, NOVA1,
SAPCD1, GRIN2A, USP19, NATD1, EHMT2, COL4A6, FZD4, TMEM25, RIMS1, SMIM32, TCEANC2, PCDH18, ATP4A, CREB3L3, GABRG3, GABRD, DIS3L2, MTCH1, CYBB, GDF15, HCN4, SNX32, GNE, TMEM98, SYN3,
ELFN2, GABRA5, CLRN1, LOXL1, GPR180, FAM229A, AWAT2, RGS17, IKBIP, ADGRL3, H1-7, ZAR1, TRIM11, SNCB, SLC27A3, NPHP4, DPY19L3, TTLL7, MIDEAS, CALB1, TMT1A, LPIN3, SCAMP5, CYP2R1, FAM111A,
KLF12, PPP6C, GBA2, CNBP, GALNT6, TBX4, ANKLE1, LARP7, PDK2, SSTR1, MC4R, CIZ1, CECR2, OTP, PDE6B, IGFALS, TRIM50, OLFM2, CGAS, LAPTM4B, DHTKD1, EPHA10, GARIN2, FREM3, PTGDR2,
DCTN5, PALB2, POLD1, SMIM10L2B, FAM13B, SLC44A1, DOCK6, HS1BP3, CHMP6, TP53I11, ZBED3, MAN2C1, SHTN1, RECK, EPCAM, PRKCA, RNASE10, ADCY8, MRPL34, RAP1GAP2, IGHMBP2, MRPL21, NRBF2, OSBPL8, PEX12,
PDXDC1, MPV17L, HMX1, CPA1, CFAP73, SCRT1, ABR, SAMSN1, AGRP, RABL6, DDR2, COQ8A, FBXO42, HIPK3, EPHB2, KIAA1549, FNDC8, TMBIM6, CA3, KAT6A, KCNK5, MYOG, DEGS1, HERC6, PTK2B,
FASTKD1, PIGQ, MYO15A, RAB38, AP3M1, AK8, RHCG, MARCKS, ABHD14A, SMIM45, RPIA, ZP2, ARL15, AGXT, SLC60A1, TBC1D5, NDOR1, ZNF519, WDR26, KLC1, ING1, EGLN1, EPHA1, VPS51, MAVS,
NUP188, DOLK, VCF2, RTRAF, PI15, CD300C, GTF3C4, P2RY13, UTP25, PRPF18, SLC25A42, IRAK3, UHMK1, RNF41, TARBP1, CTCF, BMP2K, AATF, ANKS1B, THUMPD3, LZTR1, SNX14, SPAM1, SLC12A6, MAPK11,
ARRDC1, TALDO1, ASB16, PGRMC2, ESD, CAPN8, HEXB, TREML1, CCT7, CCL7, NHP2, SHCBP1L, ATXN2L, C2CD4D, TBC1D2B, XKR6, TRAPPC11, DNAI1, PGAP3, FOXF1, WNT4, ZCCHC17, SNRNP40, DYTN, CHLSN,
ABCD2, WIPI1, ZNF274, ADAT3, FAM236B, CCRL2, EHMT1, KRT39, PSMD2, AIPL1, DAPP1, DRD3, RLN3, PTPRCAP, FAM171A2, SBK1, LCT, ACOT11, BEAN1, CGGBP1, ATP8A2, MPP4, PLAUR, KCNA10, CHST12,
NDST4, TRIB2, TMEM81, CHRFAM7A, UNC13D, HAUS2, LRRC57, STEAP4, CALHM2, TGIF2, KCNMA1, NEK11, ST3GAL5, ZNF569, TEX13D, FCER1G, PDZD8, LARGE1, NLRP3, PDXP, CALCB, SOAT2, FAM124B, WFIKKN2, FAM13A,
RUVBL1, NRAS, RUVBL2, CRELD1, TTBK2, CDAN1, DAGLA, TRPM2, VSIG1, ERP27, PSMG2, CEP76, HSPA12B, GABRQ, RPRM, TMEM235, HSPA5, EVX1, MANSC1, GPR176, SH3KBP1, ARID3B, FRMD5, XPNPEP2, ERLIN1,
NXPH3, GALK1, SRPK3, PTX4, CRNN, C5, LCN2, PRIMA1, SLC27A5, NDUFS4, LSAMP, INSYN2A, SP3, AREG, PPCS, REC8, TONSL, SYTL4, SYAP1, FGFBP3, PLEKHF1, MARCHF5, PRAF2, ZNF385C, PMPCB,
GPR152, FOXB2, JAM3, A2M, PTBP1, CACNA2D4, VSIG2, TBC1D19, MSH4, PJA2, SOBP, REG1B, NOL4L, TTLL6, GABRA2, KRTAP24-1, E2F3, PLEKHN1, AGTR1, BMERB1, OR2B11, MINDY3, EDA, IGFBPL1, VPREB1,
TOMM34, PANK4, HMGCL, GDAP1L1, TMEM59L, STOX1, AFTPH, TRIT1, SAMTOR, PRSS50, HECTD2, PTPRK, KISS1R, ANAPC11, WDFY4, ACOT9, NDUFB5, CD79B, LSM12, LAMTOR3, SERHL2, H2BC11, CUX2, BICDL1, SCT,
C1QTNF1, CLCN6, CROT, GTPBP2, ACAN, RARRES1, TMEM204, RBM45, DDOST, OR52L1, SAPCD2, MCUR1, HECA, N4BP2L1, TMOD3, SPIRE2, SHISA6, DPP10, RAB26, AGTR2, TBX3, STX12, SLC5A5, UBE2H, FBXL20,
RNASEH2B, TNPO2, CPNE5, ELMOD2, RNF214, XTBD1, SOX4, OTOS, TNFAIP3, FKBP2, PRSS38, HSD17B2, MTCL2, DYNLRB2, TGM4, FCAMR, RCL1, ZNF395, RFT1, POU3F3, SLC10A5, SMOC2, NTN5, SEL1L, HAVCR2,
HNF1A, VBP1, POU4F2, FNDC4, CAMK2A, ITGAX, TNFRSF25, BCL10, MAPDA, FDX1, DSPP, SOCS1, SIAH1, GPRC5A, NOMO3, ENTPD8, ACTRT1, ATP2C2, CGREF1, TRIML1, ZDHHC4, ARHGAP9, TUSC1, OR4D2, SLAMF9,
ACAA1, SPEF2, ANKRD61, CYTL1, MRM2, MCAM, KCNT1, GAL3ST1, CDH5, EIF3E, HDAC5, RUFY2, STX3, SOD2, PROM2, MYOM1, PSMB9, CEP131, METTL23, RSU1, SLC26A1, IFT27, PPP1CC, RASGRF2, FOXP2,
SPZ1, FOLR2, METAP1, ZC3H12D, IDI1, OS9, LIX1L, KCTD3, SPPL2A, GCNT1, DAG1, UBE2Q1, CBX4, RTL4, AMACR, ZNF451, TMEM238, IFT54, PBLD, ACOD1, NPAS2, GDNF, YIPF4, DPF3, GATA5,
DLGAP3, THRSP, ANK2, TMEM9B, GTF2IRD2B, CFH, SRARP, OR52E6, SYTL5, TMEM132A, TRPC1, SGPP1, SIAH3, PODXL, BPNT1, PRR16, ASB10, SEC31A, FBXO43, GPR162, SERPINE3, SLC7A6OS, PRMT7, SHISAL2A, TRIM44,
CFAP70, GPX6, PTPRJ, TAF6L, METTL14, JMJD8, CABCOCO1, TP53INP1, ACTL7B, ATP1A2, TCEAL7, THAP7, NPM2, NENF, RSPO4, SETD4, RGS18, NBEA, JCAD, UBAC1, SC5D, GOLT1A, LFNG, DESI2, NKX2-4,
EIF4E1B, CAMKMT, SHH, NPLOC4, HTRA3, MYCL, DHH, RNF212, TMEM258, LYPD1, GRK4, PRXL2C, EVC, AXIN1, PPP3CC, DNAAF6, RNF215, SART1, MYL9, PGPEP1L, SND1, PALD1, RAMP3, SNAPC3, PGLYRP2,
REV3L, DNMT3B, FBXO40, ATP5F1B, GRIK5, CDC42EP3, CLIP2, HEPHL1, IDE, LTA, POU2F1, ZNF648, LPXN, ARID4A, FIS1, P2RY2, PDE4D, SLC22A23, SCYL1, IL12A, STK4, LRRN1, ZNF367, MAML1, EMC4,
NCMAP, CCL27, PDIA4, OR51F1, PTAFR, CALHM3, RAB27B, NUFIP1, VAT1, SLC35G2, PLCXD2, CYP8B1, UBLCP1, MSX1, PITX3, TRNP1, ITGB2, IRX1, WFIKKN1, SLC66A3, ZMYM5, GRM5, MARK2, KRTAP3-1, FNDC1,
VWA1, RIC8B, BLVRA, KIAA0232, PODXL2, ITGB7, TNP2, LCAT, FBF1, CHDH, CKB, KIFBP, CHFR, MPZL3, INTS15, BAHCC1, KCNC4, MAGEB6, PREPL, COPS3, PLD4, DTD1, DVL3, PNLIPRP2, MAP1LC3A,
RNF157, ZSCAN21, ZG16, FBXO32, STX7, CFAP210, C1QTNF5, TNIP1, SLC25A46, UBQLN1, MIPEP, BMX, TNNT1, RETN, FAM20C, CYBRD1, VGLL1, ILRUN, TMEM178B, CCL23, IRF2BP2, KCND2, TCF7, NEDD8, GMPR2,
ZFPM1, CCNA2, HSPB9, ABHD18, SVOP, SIX5, INO80B, F2RL3, ACKR4, CHST9, EDIL3, WDR27, AEBP2, RNF152, GFY, TNFRSF17, SDF2, GLYAT, AFG3L2, NPW, NHEJ1, SLFN11, FUT9, SLC25A33, BRAT1,
TSNAX, WFDC8, KRT75, CST9L, RRP1B, TGM1, MPP3, MORN5, STXBP5, TTLL11, ZNF892, JAZF1, TMEM45B, PNPLA7, ZDHHC16, AKR1D1, LINC02268, HSF4, AVPR1A, ERP29, GPATCH2L, DCAF12L2, KRT84, CA12, RASSF1,
CXCR4, PCDHGA5, NUP210, CHRNA1, PIP5K1B, CCSAP, TESK1, AGPS, MARCO, PZP, MYO1E, CRLF3, CLEC12A, ANKRD52, AEBP1, FADD, ADSS1, DNASE1L2, CELA3A, HOXC13, ODF2L, KLHL20, CYP17A1, LMTK2, RACK1,
SV2B, RASSF4, PIK3AP1, MCC, VDAC2, PNPLA2, TMEM203, SAXO3, EIF4H, PDZD4, OR8D1, C3, DCUN1D2, SLC9D1, ABLIM3, LCN6, LETMD1, DLL4, KGD4, TACSTD2, ATP2B4, BLOC1S2, MFSD1, COMMD3-BMI1, IL17RC,
KLHDC9, MTMR3, SPINT4, STK25, EPB41L4B, SNURF, NKX6-2, GABBR2, SLC38A10, PABPN1L, PLA2R1, EDF1, SSC5D, SLC34A3, PRRT4, EPHA6, ELAVL2, ESYT1, ERGIC2, TEPSIN, HEPH, PDZD7, ZMAT4, FILIP1L, TAC3,
INHA, TMEM109, SCN1B, PTPN23, SLC25A24, UTP14C, FOXN1, TBXT, FOXN2, CD160, LHX3, LMOD1, CHUK, CUL1, VGLL3, DCLRE1A, FAM135B, LRRTM4, SLC29A1, PPM1K, CALCOCO1, DEF6, C1R, BBOX1, NIPAL4,
GNAI1, CDC25B, UFM1, KLHL1, LRRC75B, OR8A1, PDE11A, GPC2, B4GAT1, GANAB, PTGES3L, TET3, LGALS3, KANK4, FBXW4, STAB1, PALM, VCAN, FXYD6-FXYD2, TNPO1, KIAA0930, EGR4, SMIM13, PAPPA2, TERB1,
KLHL17, ADGRG6, TMEM82, TTLL12, PDCD4, BMF, SH3BP5, TH, GATM, CENPM, RBSN, TRIM58, GPR146, CASQ2, WTAP, SFXN3, TENT5B, KPNA7, SLITRK2, NEIL1, BEND5, MMP9, APCS, CELF3, CRKL,
TREM2, NCEH1, LSM2, CLDN1, ACOT4, ANKRD1, PLPPR3, ADAMTS10, OR4C6, CA9, CPEB3, SMAD5, IGFBP6, FGFR3, ETF1, TIMM29, STRADA, CLCN5, ETV1, SYSRN, RCSD1, SAP18, SCAND1, PGLS, IKZF5,
ASB1, SLC12A3, NSMAF, DDR1, DNAJC10, ZC3HAV1L, NECTIN1, SCART1, CAV3, PRKAR1A, TMEM60, PHTF2, MYH3, WIZ, ATP13A3, ZC3H7B, COMP, RPS6KA2, CASTOR2, GDF7, PRMT6, AKNAD1, MED10, DACT2, TPH2
